Structure: muscle cell of abdominal 1 ventral longitudinal muscle 4
Species: Drosophila melanogaster
Database: Alliance of Genome Resources curated wild-type expression
Description: Any muscle cell (FBbt:00005074) that is part of some abdominal 1 ventral longitudinal muscle 4 (FBbt:00058476).
Identifier: FBbt:00000654
Synonyms: A1 VL4 cell
Parent terms: is a muscle cell of A1-7 ventral longitudinal muscle 4; is a abdominal 1 ventral longitudinal muscle cell; part of abdominal 1 ventral longitudinal muscle 4

Genes expressed here (3):
- nSyb (neuronal Synaptobrevin): (embryonic stage, immunohistochemistry) PMID:9482790
- Tl (Toll): (embryonic stage, in situ reporter) PMID:1505024
- Ptx1 (Ptx1): (embryonic stage 16, in situ reporter) PMID:9431811
